microRNA family: miR-187-3p (seed CGUGUCU)
Species: Homo sapiens
Database: TargetScanHuman 8.0
Description: Members: hsa-miR-187-3p UCGUGUCUUGUGUUGCAGCCGG
Method: default predictions from seed matches in 3' UTRs; a lower score predicts stronger repression

Cumulative weighted context++ score -0.4 or lower (2):
- CRMP1 (collapsin response mediator protein 1)
- LRFN1 (leucine rich repeat and fibronectin type III domain containing 1)

Score from -0.4 to -0.2 (11):
ARRDC3 BARX2 BCL6 FGF9 HIPK3 NEUROG2 NIPBL NRG2 SORCS1 SPRY1 THNSL2

Score weaker than -0.2, or not scored (8):
- ACHE (acetylcholinesterase (Yt blood group))
- AGO1 (argonaute RISC component 1)
- DYRK2 (dual specificity tyrosine phosphorylation regulated kinase 2)
- FRMPD3 (FERM and PDZ domain containing 3)
- NOL7 (nucleolar protein 7)
- NOP9 (NOP9 nucleolar protein)
- QTMAN (queuosine-tRNA mannosyltransferase)
- RIMKLB (ribosomal modification protein rimK like family member B)
